Arenicola marina: curated Gene Ontology annotations
Source: UniProt-GOA
Evidence codes: ND no data; TAS traceable author statement

cellular_component (cellular component, GO:0005575)
- Q5SC59 (Arenicin-2): is active in, ND
- Q5SC60 (Arenicin-1): is active in, ND

mitochondrial inner membrane (cellular component, GO:0005743)
- SQR (Sulfide:quinone oxidoreductase, mitochondrial): located in, TAS
